# bleeding disorder, platelet-type, 25

Organism: Homo sapiens
Source: GenCC gene-disease validity submissions

Genes (1):
- TPM4 (tropomyosin 4): strong (autosomal dominant, PanelApp Australia) PMID:21153663 PMID:28134622

Identifier: MONDO:0957580
